microRNA set: UUGGUAC
Species: Mus musculus
Database: miEAA, miRBase Seed family mature

microRNAs (1):
mmu-miR-547-3p
